Organism: Dictyostelium discoideum
Source: Gene Ontology annotations
Aspect: cellular component
Evidence codes: IEA electronic annotation

Genes annotated directly (2):
- DDB_G0289573 (hypothetical protein): part of, IEA
- DDB_G0292000 (hypothetical protein): part of, IEA

Further genes annotated to more specific terms (10):
- DDB_G0272054 (DUF1325 family protein)
- DDB_G0280777 (BRD group protein)
- DDB_G0282425 (hypothetical protein)
- DDB_G0287951 (hypothetical protein)
- gcn5 (GCN5-related N-acetyltransferase)
- taf12 (TFIID subunit)
- taf5 (TFIID subunit)
- taf6 (TATA-binding protein-associated-factor)
- taf9 (TFIID subunit)
- tra1 (PIKK family protein kinase)

GO term: SAGA-type complex
A histone acetyltransferase complex that acetylates nucleosomal histones H2B, H3, or H4 and is required for the expression of a subset of Pol II-transcribed genes. This complex includes the acetyltransferases GCN5/KAT2A or PCAF/KAT2B, several proteins of the ADA, SGF and SPT families, and several TBP-associate proteins (TAFs).
Identifier: GO:0070461
Synonyms: SAGA family complex
Parent terms: is a histone acetyltransferase complex
Child terms with annotated genes: SAGA complex (12); SLIK (SAGA-like) complex (2)
